Organism: Homo sapiens
Source: Harmonizome dataset HMDB Metabolites of Enzymes
Set type: metabolite
Association: protein-metabolite associations by manual literature curation
Measurement: association by literature curation

Genes (34):
APOA1, APOA4, APOA5, APOB, APOC3, APOE, CD36, CEL, CES1, CETP, CPT1A, CPT1B, CPT2, DGAT1, DGAT2, LIPA, LIPC, LIPE, LIPF, LIPG, LPL, MGLL, MOGAT1, MOGAT2, MOGAT3,
MTTP, P4HB, PLB1, PNLIP, PNLIPRP1, PNLIPRP2, PNPLA3, PNPLA4, SLC27A1

Set: TG(20:2n6/20:0/22:4(7Z,10Z,13Z,16Z))
Link: http://www.hmdb.ca/metabolites/HMDB53320
